Meier-Gorlin syndrome 3
Rattus norvegicus, Alliance of Genome Resources disease annotations

A Meier-Gorlin syndrome that has material basis in homozygous or compound heterozygous mutation in the ORC6 gene on chromosome 16q11.

Identifier: DOID:0080514
Synonyms: MGORS3; ORC6-RELATED CONDITION
Parent terms: is a autosomal recessive disease; is a Meier-Gorlin syndrome
Evidence codes: IEA electronic annotation

Associated genes (1):
- Orc6 (origin recognition complex, subunit 6): implicated via orthology, IEA based on ORC6 (Hsa), Orc6 (Dme)
